positive regulation of iron export across plasma membrane
Homo sapiens, Gene Ontology annotations

Any process that activates or increases the frequency, rate or extent of export of iron ions from inside of a cell, across the plasma membrane and into the extracellular region.

Identifier: GO:1904040
Parent terms: is a positive regulation of iron ion transmembrane transport; is a regulation of iron export across plasma membrane
Regulates: positively regulates iron ion export across plasma membrane
Aspect: biological process
Evidence codes: IEA electronic annotation; ISS sequence or structural similarity

Genes annotated directly (1):
- HEPH (hephaestin): involved in, ISS; IEA
